GO term: prostaglandin E receptor activity
Species: Rattus norvegicus
Database: Gene Ontology annotations
Description: Combining with prostaglandin E (PGE(2)) to initiate a change in cell activity.
Identifier: GO:0004957
Synonyms: PGE(2) receptor activity
Parent terms: is a prostaglandin receptor activity
Aspect: molecular function
Evidence codes: IBA biological aspect of ancestor; IDA direct assay; IEA electronic annotation; IMP mutant phenotype; ISO sequence orthology; ISS sequence or structural similarity

Genes annotated directly (5):
- Hpgd (15-hydroxyprostaglandin dehydrogenase): enables, ISS; IEA; ISO
- Ptger1 (prostaglandin E receptor 1): enables, IDA PMID:8940129; IEA; IBA
- Ptger2 (prostaglandin E receptor 2): enables, IDA PMID:9440134; IEA; IBA; ISO
- Ptger3 (prostaglandin E receptor 3): enables, IDA PMID:10336471; IMP PMID:9350980; IEA; IBA; 1 more
- Ptger4 (prostaglandin E receptor 4): enables, IDA PMID:10336471; IEA; ISS; IBA; 1 more
